Organism: Homo sapiens
Source: Harmonizome dataset Pathway Commons Protein-Protein Interactions
Set type: interacting protein
Association: protein-protein associations from low-throughput or high-throughput protein-protein interaction data
Measurement: association by data aggregation

Genes (65):
APLP2, ATF2, ATF3, ATF4, ATF7, BATF, BATF2, BATF3, BCL6, BDNF, BRCA1, CLU, COP1, CREB5, CREBBP, DDIT3, EEF1A1, EEF1D, EEF1G, EP300, ESR1, FOS, FOSB, FOSL1, FOSL2,
GSK3B, HNF4A, HOXA7, IRF2BP1, JDP2, JUN, JUND, MAFG, MAFK, MAP2, MAPK1, MAPK14, MAPK3, MAPK6, MAPK8, MAPK9, MECOM, NEU1, NFE2L1, NINL, NPM1, PKIA, RPLP0, SAT1, SET,
SMAD3, SMAD4, SMARCA4, SMURF1, SUMO2, TCERG1, TCL1A, TDG, UBA52, UBC, USP24, VARS1, YY1, ZNF773, ZSWIM9

Gene list: JUNB
jun B proto-oncogene.  (NCBI Entrez Gene Database, 3726)
Link: http://www.ncbi.nlm.nih.gov/gene/3726
